Organism: Mus musculus
Source: MSigDB 2026.2.Mm, Mammalian Phenotype Ontology

Members (90):
Acan, Adcy3, Ar, Bdnf, Bmp4, Cacna1d, Cacna1f, Cacnb3, Calca, Chd7, Chl1, Chrna10, Chrna9, Clrn1, Cntn2, Dcc, Dlx5, Drgx, Ebf2, Ebf3, Efna2, Efna5, Egfr, Elp1, Epha5,
Ephb1, Ephb2, Erbb2, Erbb4, Esr2, Etv1, Fbxo45, Fgf10, Fgfr3, Frzb, Gabra5, Gabrb2, Gabrb3, Gap43, Gata3, Gfi1, Gpr143, Hoxd1, Igf1, Kcnma1, Klf7, L1cam, Lmx1b, Myo7a, Ndn,
Ngf, Ngfr, Nmnat2, Nppc, Npr2, Nrg1, Nrp2, Ntf3, Ntf5, Ntn3, Ntrk1, Ntrk2, Ntrk3, Olig2, Or10a2, Or10a4, Or10a5, Pax2, Pax8, Plxna4, Pou4f2, Pou4f3, Psap, Rab7, Reln,
Ror1, Runx3, Scrib, Sema3a, Sh2d3c, Slc17a8, Slitrk6, Tenm2, Tenm3, Trpc2, Vax1, Vax2, Vmn1r49, Wbp2, Zeb1

Gene set: MP_ABNORMAL_SENSORY_NEURON_INNERVATION_PATTERN
any changes in the placement, morphology or number of sensory nerve fibers to sensory termini or to spinal cord
Exact source: MP:0000968
